Organism: Homo sapiens
Source: Harmonizome dataset Rummagene Transcription Factor Associations 2026
Set type: transcription factor
Association: gene-transcription factor associations from automated text-mining of biomedical literature
Measurement: association by text-mining

Genes (60):
FBXL12, ICAM4, PDE4A, EIF3G, SWSAP1, DNM2, ICAM3, ATG4D, SLC44A2, PLPPR2, MRPL4, LDLR, TMED1, UBL5, KEAP1, AP1M2, DNMT1, ICAM1, ELOF1, RAB3D, RAVER1, PRKCSH, ZNF823, PPAN, SHFL,
ZNF700, CDC37, ANGPTL6, ZNF878, CCDC159, CARM1, ZNF69, ILF3, CDKN2D, ZGLP1, TMEM205, S1PR5, ZNF433, ZNF653, ODAD3, ICAM5, ZNF440, S1PR2, EPOR, ZNF44, YIPF2, ZNF441, SPC24, ZNF844, ECSIT,
QTRT1, PIN1, KRI1, RGL3, TIMM29, P2RY11, ZNF136, TYK2, ZNF627, SMARCA4

Gene list: PMC12079334-ADVS-12-2501734-s002.pdf-187-ENSG00000196605_ZNF846
Study: PMC12079334
